GO term: xenobiotic detoxification by transmembrane export across the plasma membrane
Species: Rattus norvegicus
Database: Gene Ontology annotations
Description: A process that reduces or removes the toxicity of a xenobiotic by exporting it outside the cell.
Identifier: GO:1990961
Parent terms: is a xenobiotic export from cell; is a export across plasma membrane; part of detoxification
Aspect: biological process
Evidence codes: IBA biological aspect of ancestor; IDA direct assay; IEA electronic annotation; IMP mutant phenotype; ISO sequence orthology

Genes annotated directly (10):
- Abcb1a (ATP binding cassette subfamily B member 1A): acts upstream of or within, ISO | involved in, IDA PMID:16545584; ISO
- Abcc1 (ATP binding cassette subfamily C member 1): involved in, IDA PMID:12423064
- Abcc2 (ATP binding cassette subfamily C member 2): acts upstream of or within, ISO | involved in, IMP PMID:16857726
- Abcg2 (ATP binding cassette subfamily G member 2): involved in, IDA PMID:15255930; ISO
- Oscp1 (organic solute carrier partner 1): involved in, ISO
- Ralbp1 (ralA binding protein 1): involved in, ISO
- Slc17a3 (solute carrier family 17 member 3): involved in, IEA; ISO
- Slc22a18 (solute carrier family 22, member 18): involved in, IBA; IEA; ISO
- Slc47a1 (solute carrier family 47 member 1): involved in, IEA; ISO
- Slc47a2 (solute carrier family 47 member 2): involved in, IEA
